Influenza A virus (A/Nanchang/11/1996(H1N1)): curated Gene Ontology annotations
Source: UniProt-GOA
Evidence codes: ISS sequence or structural similarity

host cell cytoplasm (cellular component, GO:0030430)
- PA (Protein PA-X): located in, ISS

host cell nucleus (cellular component, GO:0042025)
- PA: located in, ISS

symbiont-mediated suppression of host cytoplasmic pattern recognition receptor signaling pathway via inhibition of MAVS activity (biological process, GO:0039545)
- PB1 (Protein PB1-F2): involved in, ISS
